# translational termination

Organism: Homo sapiens
Source: miEAA, miRPathDB GO Biological process mature

microRNAs (2):
- hsa-miR-1255a
- hsa-miR-1255b-5p
